Set: PRSS1
Species: Homo sapiens
Database: Harmonizome dataset Pathway Commons Protein-Protein Interactions
Description: protease, serine, 1 (trypsin 1). This gene encodes a trypsinogen, which is a member of the trypsin family of serine proteases. This enzyme is secreted by the pancreas and cleaved to its active form in the small intestine. It is active on peptide linkages involving the carboxyl group of lysine or arginine. Mutations in this gene are associated with hereditary pancreatitis. This gene and several other trypsinogen genes are localized to the T cell receptor beta locus on chromosome 7. [provided by RefSeq, Jul 2008] (NCBI Entrez Gene Database, 5644)
Link: http://www.ncbi.nlm.nih.gov/gene/5644
Set type: interacting protein
Association: protein-protein associations from low-throughput or high-throughput protein-protein interaction data
Measurement: association by data aggregation

Genes (220):
ACACA, ACACB, ACTB, ALB, ANXA2, AP4E1, APOA1, APOA2, APOA4, APOC1, APOC3, APOE, APP, ATXN2L, BAG2, BBC3, C1QBP, CABLES1, CALM1, CAMTA1, CAPZA1, CAPZB, CCT2, CCT3, CCT4,
CCT5, CCT6A, CCT7, CCT8, CDC37, CDC42, CDCA4, CEP250, CEP44, CLCA2, CNOT1, CROT, DAZAP1, DCC, DCD, DDX17, DDX21, DDX3X, DDX5, DDX6, DEFA5, DGKG, DICER1, DMD, DSP,
ECH1, EEF1A1, EEF1B2, F2, GCN1, GRAP2, GRB2, GRPEL1, H1-4, HBA2, HCFC1, HCFC2, HNRNPA2B1, HNRNPF, HNRNPH1, HNRNPK, HNRNPL, HNRNPU, HSP90AA1, HSPA1B, HSPA5, HSPA8, HSPA9, HSPD1, IQGAP1,
IRS4, ITGA2, JARID2, JUN, JUP, KPNB1, KRT1, KRT10, KRT14, KRT16, KRT2, KRT31, KRT32, KRT33B, KRT5, KRT6B, KRT78, KRT81, KRT85, KRT9, LAT, LDB3, LGR4, LSM12, MAP7,
MATR3, MCCC1, MCCC2, MCM5, MKI67, MMP1, MMP10, MMP13, MMP3, MMP7, MMP8, MMP9, MOB1A, MOB1B, MOB2, MRPL12, MRPS27, MTREX, MYL4, MYL6, MYLK3, NLRC4, NPHS1, NUFIP2, OGT,
PABPC1, PALB2, PC, PCCA, PCCB, PCED1B, PCMT1, PDZRN4, PEG3, PPP2CA, PPP2CB, PPP2R1A, PPP2R1B, PPP2R2B, PPP4C, PRDX1, PRDX3, PRDX4, PRPF40A, PSD4, PTPN4, QTRT2, R3HCC1, RAN, RANBP3,
RBM25, RBM7, RECQL4, RESF1, RPL12, RPL14, RPL17, RPL19, RPL21, RPL23, RPL24, RPL30, RPL4, RPL6, RPL7A, RPLP0, RPLP1, RPLP2, RPS11, RPS14, RPS27L, RPS4X, RPS6, RPS8, S100A7,
S100A8, S100A9, SCN5A, SERBP1, SERPINA1, SERPINB13, SERPINB8, SERPINF2, SERTAD4, SETX, SGO2, SIK2, SKA1, SKA2, SKA3, SLA2, SLC1A5, SLC25A13, SLC9A8, SMC4, SORBS3, SPAST, SPATA31A7, SPINK5, STK38L,
SUGP2, TCP1, THRAP3, TIAM1, TLN2, TMPO, TRAPPC11, TRIM28, TST, TTN, TUBA1B, TUBB, TUBB4B, TUFM, UBC, VIM, YBX1, YWHAE, ZC3HAV1, ZCCHC8
